Organism: Mus musculus
Source: Gene Ontology annotations
Aspect: biological process
Evidence codes: IDA direct assay; IEA electronic annotation; ISO sequence orthology; ISS sequence or structural similarity

Genes annotated directly (5):
- Fxn (frataxin): acts upstream of, ISO | involved in, IDA PMID:25597503
- Iscu: acts upstream of, ISS; ISO | acts upstream of positive effect, ISO | involved in, IDA PMID:25597503; IEA
- Nfs1 (nitrogen fixation gene 1 (S. cerevisiae)): acts upstream of, ISO | involved in, IDA PMID:25597503; IEA
- Fdx2 (ferredoxin 2): acts upstream of, ISS; ISO
- Lyrm4 (LYR motif containing 4): acts upstream of, IDA PMID:25597503

GO term: [4Fe-4S] cluster assembly
The incorporation of four iron atoms and four sulfur atoms into an iron-sulfur cluster.
Identifier: GO:0044572
Synonyms: 4Fe-4S cluster assembly
Parent terms: is a iron-sulfur cluster assembly
